microRNA set: ATP5D
Species: Homo sapiens
Database: miEAA, miRTarBase mature

microRNAs (7):
hsa-miR-7160-5p, hsa-miR-4671-5p, hsa-miR-4257, hsa-miR-6134, hsa-miR-6865-5p, hsa-miR-7162-3p, hsa-miR-6815-5p
